Organism: Mus musculus
Source: miEAA, GO Annotations indirect mature

microRNAs (20):
- mmu-miR-27b-3p
- mmu-miR-329-3p
- mmu-miR-467f
- mmu-miR-7b-5p
- mmu-miR-466q
- mmu-miR-27a-3p
- mmu-miR-24-3p
- mmu-miR-669c-3p
- mmu-miR-23b-5p
- mmu-miR-15a-5p
- mmu-miR-18b-5p
- mmu-miR-362-3p
- mmu-miR-23b-3p
- mmu-miR-136-5p
- mmu-miR-497b
- mmu-miR-18a-5p
- mmu-miR-140-3p
- mmu-miR-324-3p
- mmu-miR-466f-3p
- mmu-miR-140-5p

microRNA set: paraxial mesoderm morphogenesis (GO:0048340)
